# xeroderma pigmentosum group D

Organism: Caenorhabditis elegans
Source: Alliance of Genome Resources disease annotations
Evidence codes: IEA electronic annotation; IMP mutant phenotype

A xeroderma pigmentosum that has material basis in homozygous or compound heterozygous mutation in the excision repair gene ERCC2 on chromosome 19q13.

Associated genes (1):
- xpd-1 (General transcription and DNA repair factor IIH helicase subunit XPD): implicated, IMP PMID:21151025 | implicated via orthology, IEA based on ERCC2 (Hsa), Ercc2 (Mmu)

Identifier: DOID:0110845
Synonyms: xeroderma pigmentosum IV; xeroderma pigmentosum VIII; XP4; XP8; XPD; XPDC
Parent terms: is a xeroderma pigmentosum
